Set: MP_ABNORMAL_DEFECATION_AMOUNT
Species: Mus musculus
Database: MSigDB 2026.2.Mm, Mammalian Phenotype Ontology
Description: anomaly in the amount of discharge of feces from the body compared to the control
Exact source: MP:0020147

Members (15):
Pdyn Lep Npy6r Ckmt1 Cldn17 Slc18a2 Nsmf Abhd11 Mlxipl Npy Sgk3 Drd2 En2 Dync1li1 Cerk
